GBX2 (gastrulation brain homeobox 2)
Homo sapiens, ChEA3 tissue library, endocrine glands

Content: genes co-expressed with the factor in samples of this tissue

Co-expressed genes (300):
ZIC2, NYX, NKX2-5, BCO1, TAS2R2, RP11-381E24.1, WNT10B, AC125634.1, SLC17A3, MGAT5B, SKA3, LY6K, KRT81, SLC7A5, MKI67, RP11-564D11.3, IRAK1, PAX2, ZNF488, RHBDL3, CTB-60B18.15, ELFN2, AC013444.1, GPR45, MCM4,
ANLN, MYH16, GALNT14, B4GALNT1, CNN2P1, ZWINT, MYBL2, NCEH1, NCAPD2, PKN3, PABPC1, CEP55, BTBD16, SNX18P7, WWTR1, TFDP1, HNF1B, SHCBP1, KIF11, NCAPH, FOXM1, CATSPERQ, NOLC1, ACTL8, TM4SF18,
ABCA12, COTL1, TCF19, RP11-356M20.1, TM4SF19-DYNLT2B, PLEC, LMNB2, TACC3, FOSL1, RAD54B, SLCO1B1, RRAS2, SERTAD4, POP1, RP5-903E17.2, RP11-989E6.13, S1PR5, KIF18B, LBR, NUP188, WNT7B, ADAMTS3, SMC4, TFAP2A, ALPK2,
HAVCR1, SACK1D, TPX2, CES1P2, LRRN4, ARHGAP11A, ECT2, GNRHR2P1, TYMS, SAPCD2, RP13-644M16.5, ALX4, PHF19, MTFR2, TUBA1C, MSANTD3, CCNA2, CGB8, KIFC1, HSP90AA1, DHFR, NIBAN1, RP11-49I11.3, HKDC1, PTDSS1,
RACGAP1, RP11-318K12.1, CCT3, CDCA8, TRNP1, PAICS, CSE1L, BOP1, KPNB1, RP13-685P2.7, JPT2, UBASH3B, CNIH2, CPNE7, TMPO, RP11-1166P10.1, SLCO1B3, CIMIP2C, LFNG, BTG4, ARSL, NCAPG, GOLGA8UP, TOR4A, DHFRP1,
PARP1P1, NPM1, UHRF1, AC114776.1, RP13-644M16.1, FANCI, KIF4A, RP11-49I11.2, H2AC3P, PLK1, ESPL1, TIMELESS, FEN1, MTDH, KIF14, ENO1, ERCC2, INTS8, RRS1, APOBEC3B, OR1F1, FLNA, PSMD2, PKM, ANKRD33B,
TSPY5P, NUCLEOLIN, RAD21, MCM6, TUBB, SLCO1B7, CAD, DHX9, CALB2, RP11-125O5.2, HJURP, CDCA7, PLK2, UCK2, B3GALT5, RPS2P5, IGSF23, INCENP, RP11-40F6.1, FOXF2, CH17-296N19.1, CENPF, AC005363.9, UGT2B7, AC005077.14,
RP11-697E2.6, HSPA8, RP1-13D10.2, CDCA5, PKHD1, ASAP1, BNIP3P11, SLC7A1, IPO9, SP140, TGS1, KIF23, DDX21, RP11-125H8.1, S100A16, FJX1, MCM2, TOP2A, ARL4C, LAMB3, METAP1, NEK6, POLR3G, PRKDC, RP11-805F19.4,
HGH1, NECTIN1, WDR5, PRR11, AC007325.3, AC023491.1, RGS20, KCNMA1, KIF20A, GINS1, HDGF, C18orf54, FLG, CYP2J2, C12orf75, TAF5L, CDKN2A, MYBL1, DNMT1, DARS2, CHD1L, GUCA1C, ARMC1, BNC1, TERF1,
OR2AG2, RUMY3, CACYBP, RP13-1032I1.10, PSRC1, TNFRSF11A, TPT1P5, DSCC1, LOXL2, RP11-146E13.5, AURKA, EXT1, RAD51AP1, CIP2A, TRPV4, CHRAC1, ZIC5, IKBIP, TLL2, EIF3B, FAM81A, CSPG5, RP11-216L13.21, MPZL1, EPRS1,
LMNB1, ASPM, NBN, GGH, IPO4, LL0XNC01-240C2.1, AC004069.1, EIF5A, IARS1, AC006026.9, HNRNPF, HSP90AB1, CARM1, FIGNL1, NUS1P2, WNT5B, CDC45, SMC3, C11orf16, CBX2, VARS1, ROPN1L, CDCA2, RUMY4, NSD2,
SNX25P1, ANP32B, RP11-545J16.1, RP11-101E3.5, RP11-573D15.1, NKX3-2, PSMD5, KRT85, ARHGAP23, MCM3, SCRIB, ERLIN1, AIDA, TUBB4B, IQGAP3, NUF2, TOMM40, RRM2, PRKCE, RP11-411B10.8, PLEKHA6, RP4-576H24.4, OSCAR, LRRC20, RP11-815J4.7
